# phosphatidylserine binding

Organism: Danio rerio
Source: Gene Ontology annotations
Aspect: molecular function
Evidence codes: IBA biological aspect of ancestor; ISS sequence or structural similarity

Binding to phosphatidylserine, a class of glycophospholipids in which a phosphatidyl group is esterified to the hydroxyl group of L-serine.

Genes annotated directly (5):
- plekhn1 (pleckstrin homology domain containing N1): enables, IBA
- fcho2 (FCH and mu domain containing endocytic adaptor 2): enables, ISS
- farp1 (FERM, ARH/RhoGEF and pleckstrin domain protein 1): enables, ISS PMID:29992992
- havcr2 (hepatitis A virus cellular receptor 2): enables, IBA
- anxa11a (annexin A11a): enables, IBA

Identifier: GO:0001786
Parent terms: is a phospholipid binding; is a anion binding; is a modified amino acid binding
